Gene set: PMC10363146-41598 2023 38681 MOESM1 ESM.pdf-506-MKX MKX
Species: Homo sapiens
Database: Enrichr library Rummagene transcription factors
Study: PMC10363146
Set type: gene sets mined from supplementary tables of open-access papers
Resource: https://rummagene.com/

Genes (26):
- SLIT2 (slit guidance ligand 2)
- SSTR4 (somatostatin receptor 4)
- SGMS2 (sphingomyelin synthase 2)
- NTMT1 (N-terminal Xaa-Pro-Lys N-methyltransferase 1)
- STAR (steroidogenic acute regulatory protein)
- ROCK2 (Rho associated coiled-coil containing protein kinase 2)
- AK5 (adenylate kinase 5)
- ILRUN (inflammation and lipid regulator with UBA-like and NBR1-like domains)
- GRPR (gastrin releasing peptide receptor)
- CDKN2AIP (CDKN2A interacting protein)
- GOLGA7B (golgin A7 family member B)
- PRSS23 (serine protease 23)
- DEPDC1B (DEP domain containing 1B)
- NPVF (neuropeptide VF precursor)
- SCNN1G (sodium channel epithelial 1 subunit gamma)
- STC1 (stanniocalcin 1)
- TNIK (TRAF2 and NCK interacting kinase)
- CHRNB3 (cholinergic receptor nicotinic beta 3 subunit)
- NUP210 (nucleoporin 210)
- ITGB6 (integrin subunit beta 6)
- SLCO2A1 (solute carrier organic anion transporter family member 2A1)
- FLNA (filamin A)
- ARL6IP1 (ARL6 interacting reticulophagy regulator 1)
- ASPH (aspartate beta-hydroxylase)
- MDM2 (MDM2 proto-oncogene)
- PDZD8 (PDZ domain containing 8)
